RA Biosynthesis Pathway R-HSA-5365859
Homo sapiens, Enrichr library Reactome 2022

Set type: genes taking part in a curated pathway
Resource: https://reactome.org/download-data

Genes (22):
- ADH1A (alcohol dehydrogenase 1A (class I), alpha polypeptide)
- ADH1C (alcohol dehydrogenase 1C (class I), gamma polypeptide)
- ADH7 (alcohol dehydrogenase 7 (class IV), mu or sigma polypeptide)
- AKR1C3 (aldo-keto reductase family 1 member C3)
- ALDH1A1 (aldehyde dehydrogenase 1 family member A1)
- ALDH1A2 (aldehyde dehydrogenase 1 family member A2)
- ALDH1A3 (aldehyde dehydrogenase 1 family member A3)
- ALDH8A1 (aldehyde dehydrogenase 8 family member A1)
- CRABP1 (cellular retinoic acid binding protein 1)
- CYP26A1 (cytochrome P450 family 26 subfamily A member 1)
- CYP26B1 (cytochrome P450 family 26 subfamily B member 1)
- CYP26C1 (cytochrome P450 family 26 subfamily C member 1)
- DHRS3 (dehydrogenase/reductase 3)
- DHRS4 (dehydrogenase/reductase 4)
- DHRS9 (dehydrogenase/reductase 9)
- RDH10 (retinol dehydrogenase 10)
- RDH11 (retinol dehydrogenase 11)
- RDH13 (retinol dehydrogenase 13)
- RDH14 (retinol dehydrogenase 14)
- RDH16 (retinol dehydrogenase 16)
- RDH5 (retinol dehydrogenase 5)
- SDR16C5 (short chain dehydrogenase/reductase family 16C member 5)
